HSPD1
Homo sapiens, miEAA, NPInter mature

microRNAs (59):
- hsa-miR-1229-3p
- hsa-miR-125b-5p
- hsa-miR-126-3p
- hsa-miR-1261
- hsa-miR-128-3p
- hsa-miR-130a-3p
- hsa-miR-181b-5p
- hsa-miR-181d-5p
- hsa-miR-216a-3p
- hsa-miR-23a-3p
- hsa-miR-23b-3p
- hsa-miR-25-3p
- hsa-miR-27a-3p
- hsa-miR-27b-3p
- hsa-miR-302a-3p
- hsa-miR-302b-3p
- hsa-miR-302d-3p
- hsa-miR-3065-3p
- hsa-miR-30a-3p
- hsa-miR-30b-3p
- hsa-miR-30c-1-3p
- hsa-miR-30d-3p
- hsa-miR-30e-3p
- hsa-miR-3189-3p
- hsa-miR-32-3p
- hsa-miR-323b-3p
- hsa-miR-324-3p
- hsa-miR-330-3p
- hsa-miR-331-3p
- hsa-miR-363-3p
- hsa-miR-367-3p
- hsa-miR-3681-3p
- hsa-miR-4266
- hsa-miR-4282
- hsa-miR-466
- hsa-miR-493-3p
- hsa-miR-495-3p
- hsa-miR-513a-3p
- hsa-miR-516a-3p
- hsa-miR-516b-3p
- hsa-miR-520d-3p
- hsa-miR-524-3p
- hsa-miR-525-3p
- hsa-miR-532-3p
- hsa-miR-548m
- hsa-miR-554
- hsa-miR-556-3p
- hsa-miR-597-5p
- hsa-miR-601
- hsa-miR-635
- hsa-miR-668-3p
- hsa-miR-7-1-3p
- hsa-miR-7-2-3p
- hsa-miR-744-3p
- hsa-miR-92a-1-5p
- hsa-miR-92b-3p
- hsa-miR-934
- hsa-miR-942-5p
- hsa-miR-944
